Phenotype: Aplasia/Hypoplasia involving the central nervous system
Species: Homo sapiens
Database: Human Phenotype Ontology gene annotations
Description: Absence or underdevelopment of tissue in the central nervous system.
Identifier: HP:0002977
Synonyms: Absent/underdeveloped central nervous system tissue; Aplasia/Hypoplasia involving the CNS
Parent terms: is a Morphological central nervous system abnormality
Child terms with annotated genes: Optic nerve hypoplasia (128); Global brain atrophy (79); Hypoplastic olfactory lobes (1); Hypoplasia of olfactory tract (11); Aplasia/Hypoplasia of the cerebellum (557); Aplasia/Hypoplasia of the brainstem (90); Aplasia/Hypoplasia of the pyramidal tract (2); Aplasia/Hypoplasia of the cerebrum (1697); Aplasia/Hypoplasia involving the corticospinal tracts (2); Atrophy/Degeneration affecting the cerebrum (736); Aplasia/Hypoplasia of the optic tract (2); Hypoplasia of the pons (98); Agenesis of pineal gland (1); Hypoplasia of the olfactory bulb (8)
Further genes annotated only to more specific terms: 2007

Genes with this phenotype in their diseases (4):
- ELOVL4 (ELOVL fatty acid elongase 4): ichthyosis, spastic quadriplegia, and impaired intellectual development (OMIM:614457, occasional)
- ERCC4 (ERCC excision repair 4, endonuclease catalytic subunit): xeroderma pigmentosum group F (OMIM:278760, occasional)
- NSDHL (NAD(P) dependent 3-beta-hydroxysteroid dehydrogenase NSDHL): CHILD syndrome (OMIM:308050, occasional)
- SERAC1 (serine active site containing 1): 3-methylglutaconic aciduria with deafness, encephalopathy, and Leigh-like syndrome (OMIM:614739)
